ADNP (activity dependent neuroprotector homeobox)
Homo sapiens, DoRothEA, low-confidence levels D and E

Confidence scale: A (highest, curated) to E (lowest, predicted from motifs or co-expression)

Confidence D, positive mode of regulation (436):
ABCC1, ABCC6, ABHD5, ABT1, AC002127.4, AC005514.2, AC006076.1, AC006552.1, AC007319.1, AC007792.1, AC010649.1, AC011288.2, AC024084.1, AC092171.4, ACBD6, ACP7, ADAMTS10, ADAMTS14, ADCY7, ADGRG1, ADGRV1, AHCY, AIF1L, AKNA, AKT2,
ALDH1A1, ALDH1A2, ALX4, ANGPT1, ANGPTL2, ANKRD24, ANO6, ANTXR2, AP000442.4, AP1M1, ARHGEF1, ARHGEF10L, ARHGEF37, ARID3A, ARID5B, ARL5A, ARPC3P5, ASAP1, ASCC2, ATF7IP, ATG14, ATP2B1, ATP8B3, AXL, BBC3,
BHLHE40, BMERB1, C12orf76, C1orf167, CACNA1A, CACNA1I, CAV2-DT, CCDC187, CCDC26, CCNY, CD83P1, CDCP1, CDH1, CDH23, CDHR3, CDK5RAP2, CEBPB, CERS6, CFAP157, CHST11, CHST3, CIITA, CIROZ, CKM, CLIP1,
CLIP2, CMIP, CMKLR1, CNGB1, CNKSR3, CNN1, COL26A1, COL27A1, COLGALT2, CORO2A, COX6A1P2, CPEB4, CPNE2, CPPED1, CRADD, CRB2, CRISPLD2, CRPPA, CRYBG2, CSF3R, CTBS, CTD, CTRC, CUX1, CUX2,
CYRIB, DAPK2, DENND1A, DEPDC5, DISP3, DLGAP4, DNAJB12, DNAJC6, DNM1, DNM2, DOCK6, DPP3, DYRK1A, E2F2, EBI3, ECE1, EEF2K, EHF, EIF4E, EIF4G3, ELFN1, ELL2, ENG, EPB41, EPB41L1,
EPHA2, EPHB4, ERCC1, ERCC2, ERN2, FAF1, FAM222A, FBN3, FBXW11, FCHO1, FHAD1, FIBCD1, FLNB, FNIP2, FXN, GABBR2, GADD45B, GDF15, GDPD5, GFI1B, GMPR, GNA15, GPHRP1, GPR160, GRIFIN,
GRIP2, GRM4, GSE1, GSN, GTF2IRD1, H3C9P, HBS1L, HIP1, HJV, HMGA1P3, HMGB1P1, HMGB3P32, HMGN2P13, HMGN2P25, HMGN2P47, HMGN4, HNF1A, HNRNPA1P1, HSD17B12, HTR1D, ID1, IFFO2, IGF2BP2, IL12RB1, IL21R,
INPP5B, INPP5D, INSR, IQSEC1, IRF2BP1, ITPR1, JAK3, KAZN, KCNK1, KCNK3, KCNN3, KIAA0232, KIF13A, KSR1, LAMC3, LAPTM5, LASP1, LDLRAP1, LGR4, LHPP, LINC00324, LINC00534, LINC00870, LINC00877, LINC00963,
LINC01012, LINC01234, LINC01267, LINC01270, LINC01315, LINC01412, LINC01485, LINC01503, LINC01556, LINC01623, LINC01685, LINC01756, LINC01942, LINC01962, LINC01992, LINC02862, LINC03040, LINGO1, LIPC, LITAF, LLNLR, LMO2, LUC7L2, MAGI1, MAP3K7,
MAPRE2, MARK4, MAST3, MATK, MB, MBNL1, MDM4, MDS2, MED18, METAZOA_SRP.104, MICAL2, MIER1, MIR1205, MIR1303, MIR145, MIR3143, MIR3194, MIR3681HG, MIR3922, MIR4418, MIR4425, MIR4472, MIR5093, MIR5189, MIR7854,
MLXIPL, MN1, MRC2, MRPS22, MTCL2, MTSS1, MYB, MYL10, NCAM2, NCLN, NCOR2, NDST1, NEBL, NEK6, NFAT5, NFATC2, NFIA, NFIC, NIBAN2, NIBAN3, NOP56P1, NOSTRIN, NPRL3, NUP210, OAS3,
PACSIN1, PADI4, PCBP1, PCYT1A, PDE4A, PDGFB, PECAM1, PELATON, PHF20, PKHD1L1, PKN1, PLCG2, PLD1, PLIN3, PLPP7, PLXNA2, PLXND1, POM121L2, PPIL3, PPP1R16B, PRCP, PREX1, PRF1, PRKAR2B, PRKCB,
PRPF31, PRR5, PRSS16, PRX, PTP4A2, PTP4A3, PTPRJ, PTPRS, PVT1, QTMAN, R3HDM2, R3HDM4, RALGPS1, RANBP9, RAP1GAP, RAPGEF5, RASAL1, RBM19, RELB, RFX1, RHO, RHOBTB1, RHOH, RICTOR, RN7SL121P,
RN7SL636P, RNF10P1, RNF216, RNU1-4, RNU6-1, RNU7-1, RP1, RPGR, RPH3A, RPL10P2, RPL12P33, RPS10P7, RPS4XP19, RPSAP2, RRAGC, RTN4, RUNX1, SAMSN1, SCARB1, SCN1B, SDC3, SDS, SDSL, SEC14L1, SELPLG,
SEMA6B, SEPTIN9, SERINC5, SERPINH1, SGSM1, SH2B1, SHFL, SIPA1L3, SLC13A3, SLC1A7, SLC22A23, SLC25A25, SLC29A3, SLC44A2, SLC4A1, SLC6A6, SLC7A11, SLC8B1, SLCO2B1, SMARCC1, SMURF1, SMYD3, SNUPN, SNX9, SOX5,
SPC24, SPINT2, SPMIP3, SPOCD1, SPPL3, SRC, SREBF2-AS1, STK10, STX18, SULT2B1, SUMO1P1, SYCN, SYN3, SYNJ2, SYT3, TAF1B, TAOK3, TBXAS1, TCF3, TENT5B, TESC, TGM2, TJP3, TLE2, TLK1,
TMC8, TMEM119, TMEM132B, TMEM212, TMEM40, TNFRSF1B, TPD52L1, TRANK1, TRERNA1, TRIB1, TRIM41, TRPV4, TSHZ2, TSPAN18, TTC39A, TUT4, TXNRD1, UBE2F, UBR3, UNC13A, UTRN, VCL, VWCE, WNT4, WSCD2,
XPR1, XXBAC, XXYLT1, Y_RNA.478, ZDHHC14, ZFP36L2, ZMIZ1, ZMYM4, ZMYND8, ZNF217, ZNF618
